# cyclin-dependent protein kinase activity

Organism: Schizosaccharomyces pombe
Source: Gene Ontology annotations
Aspect: molecular function
Evidence codes: IDA direct assay

Cyclin-dependent catalysis of the phosphorylation of an amino acid residue in a protein, usually according to the reaction: a protein + ATP = a phosphoprotein + ADP.

Genes annotated directly (2):
- cdc2 (cyclin-dependent protein kinase Cdk1/Cdc2): enables, IDA (has input cdc25; part of positive regulation of G2/M transition of mitotic cell cycle) PMID:22665807; IDA PMID:2665944; IDA PMID:3322810
- mcs6 (transcription factor TFIIH associated cyclin-dependent protein kinase Mcs6): enables, IDA PMID:9857180

Further genes annotated to more specific terms (6):
cdk11 pef1 srb10 cdk9 csk1 lsk1

Identifier: GO:0097472
Parent terms: is a protein kinase activity
Child terms with annotated genes: cyclin-dependent protein serine/threonine kinase activity (8)
